Gene list: nicotinamide nucleotide biosynthetic process
Species: Homo sapiens
Database: Harmonizome dataset GO Biological Process Annotations 2015
Description: The chemical reactions and pathways resulting in the formation of nicotinamide nucleotides, any nucleotide that contains combined nicotinamide. (Gene Ontology, GO_0019359)
Link: http://amigo.geneontology.org/amigo/term/GO:0019359
Set type: biological process

Genes (18):
AFMID, ASPDH, HAAO, KMO, KYNU, ME1, NADK, NADK2, NADSYN1, NAMPT, NAPRT, NMNAT1, NMNAT2, NMNAT3, NMRK1, NMRK2, PNP, QPRT
